Organism: Homo sapiens
Source: miEAA, MirGeneDB node locus precursor

microRNAs (2):
hsa-mir-490 hsa-mir-3065

microRNA set: Amniota
